Organism: Homo sapiens
Source: Enrichr library PFOCR Pathways 2023
Set type: genes read from a pathway figure of a published paper
Resource: https://pfocr.wikipathways.org/

Genes (9):
AHR CCL20 CCR6 CD4 IFNG JAK2 STAT3 TGFB1 TNF

Gene set: PMC6697739 F6
Study: PMC6697739
